regulation of double-strand break repair via nonhomologous end joining
Danio rerio, Gene Ontology annotations

Any process that modulates the frequency, rate or extent of double-strand break repair via nonhomologous end joining.

Identifier: GO:2001032
Synonyms: regulation of NHEJ
Parent terms: is a regulation of double-strand break repair
Regulates: regulates double-strand break repair via nonhomologous end joining
Child terms with annotated genes: negative regulation of double-strand break repair via nonhomologous end joining (1); positive regulation of double-strand break repair via nonhomologous end joining (1)
Aspect: biological process
Evidence codes: ISS sequence or structural similarity

Genes annotated directly (1):
- mrnip (MRN complex interacting protein): involved in, ISS

Shown not to apply (2):
- actr2a (actin related protein 2a): involved in, ISS
- actr2b (actin related protein 2b): involved in, ISS

Further genes annotated to more specific terms (2):
kmt5b, si:ch211-127m7.2
